Curated gene-disease associations, DisGeNET
Organism: Homo sapiens

Growth abnormality: ZNF292, ZMIZ1, TET3
Growth and mental retardation, mandibulofacial dysostosis, microcephaly, and cleft palate: EFTUD2
Growth delay: SOX4, NSD2, STAG2
Growth retardation: THRA
Growth retardation, Alopecia, Pseudoanodontia and Optic atrophy: ANTXR1
Growth retardation, pre- and postnatal: FANCA, FANCC, FANCG
Guanidinoacetate methyltransferase deficiency: GAMT
Guillain-Barre Syndrome: PMP22
Guillain-Barre Syndrome, Familial: PMP22
Gynandroblastoma: DICER1
Gynecomastia: PRL
Gyrate Atrophy: OAT
H/O: depression: ACE, TGFB1
HAIM-MUNK SYNDROME: CTSC
HAIR MORPHOLOGY 1: EDAR
HAREL-YOON SYNDROME: ATAD3A
HEARING LOSS, CISPLATIN-INDUCED, SUSCEPTIBILITY TO: ACYP2, COMT, TPMT
HEART AND BRAIN MALFORMATION SYNDROME: SMG9
HEART DEFECTS, CONGENITAL, AND OTHER CONGENITAL ANOMALIES: GATA6
HEIMLER SYNDROME 1: PEX1
HEIMLER SYNDROME 2: PEX6
HELICOBACTER PYLORI INFECTION, SUSCEPTIBILITY TO: PTPRZ1
HELIX SYNDROME: CLDN10
HEM dysplasia: LBR
HEMANGIOMA, CAPILLARY INFANTILE: KDR, FLT4, ANTXR1
HEMANGIOMA, CAPILLARY INFANTILE, SOMATIC: FLT4, KDR
HEMOCHROMATOSIS, TYPE 1: HFE, HJV, BMP2
HEMOCHROMATOSIS, TYPE 2A: HJV
HEMOCHROMATOSIS, TYPE 2B: HAMP
HEMOCHROMATOSIS, TYPE 3: TFR2
HEMOCHROMATOSIS, TYPE 4: SLC40A1
HEMOGLOBIN H HYDROPS FETALIS SYNDROME: HBA1, HBA2, HBZ
HEMOLYTIC ANEMIA, CONGENITAL, X-LINKED: ATP11C
HEMOLYTIC ANEMIA, NONSPHEROCYTIC, DUE TO GLUCOSE PHOSPHATE ISOMERASE DEFICIENCY: GPI
HEMOLYTIC ANEMIA, NONSPHEROCYTIC, DUE TO HEXOKINASE DEFICIENCY: HK1
HEMOLYTIC UREMIC SYNDROME, ATYPICAL, SUSCEPTIBILITY TO, 1: CFH, CFHR1, CFHR3
HEMOLYTIC UREMIC SYNDROME, ATYPICAL, SUSCEPTIBILITY TO, 2: CD46
HEMOLYTIC UREMIC SYNDROME, ATYPICAL, SUSCEPTIBILITY TO, 3: CFI
HEMOLYTIC UREMIC SYNDROME, ATYPICAL, SUSCEPTIBILITY TO, 4: CFB
HEMOLYTIC UREMIC SYNDROME, ATYPICAL, SUSCEPTIBILITY TO, 5: C3
